RIGI (Homo sapiens): relations recorded in curated interaction databases (part 1 of 2)

RIGI interacts with AAGAB (BioGRID) [PMID 32513696]; AARS1 (BioGRID) [PMID 32513696]; ABCF1 (BioGRID) [PMID 32513696]; ABHD17A (BioGRID) [PMID 32513696]; ABRACL (BioGRID) [PMID 32513696]; ABT1 (BioGRID) [PMID 32513696]; ACACA (BioGRID) [PMID 32513696]; ACAD11 (BioGRID) [PMID 32513696]; ACAN (BioGRID) [PMID 32513696]; ACAP3 (BioGRID) [PMID 32513696]; ACAT2 (BioGRID) [PMID 32513696]; ACIN1 (BioGRID) [PMID 32513696]; ACOX3 (BioGRID) [PMID 32513696]; ACP2 (BioGRID) [PMID 32513696]; ACSF2 (BioGRID) [PMID 32513696]; ACSL1 (BioGRID) [PMID 32513696]; ACSS2 (BioGRID) [PMID 32513696]; ACTB (BioGRID) [PMID 32513696]; ACTG1 (BioGRID) [PMID 32513696]; ACTN2 (BioGRID) [PMID 32513696]; ACTR3 (BioGRID) [PMID 32513696]; ADA (BioGRID) [PMID 32513696]; ADAM10 (BioGRID) [PMID 32513696]; ADARB2 (BioGRID) [PMID 32513696]; ADCY3 (BioGRID) [PMID 32513696].
RIGI interacts with ADCY6 (BioGRID) [PMID 32513696]; ADD1 (BioGRID) [PMID 32513696]; ADD3 (BioGRID) [PMID 32513696]; ADGRE4P (BioGRID) [PMID 32513696]; ADGRV1 (BioGRID) [PMID 32513696]; ADO (BioGRID) [PMID 32513696]; ADRA1A (BioGRID) [PMID 32513696]; ADRM1 (BioGRID) [PMID 32513696]; AFDN-DT (BioGRID) [PMID 32513696]; AFG3L1P (BioGRID) [PMID 32513696]; AGBL5 (BioGRID) [PMID 32513696]; AGPAT4 (BioGRID) [PMID 32513696]; AGTRAP (BioGRID) [PMID 32513696]; AHSA2P (BioGRID) [PMID 32513696]; AIRE (BioGRID) [PMID 32513696]; AK2 (BioGRID) [PMID 32513696]; AKAP10 (BioGRID) [PMID 32513696]; AKIRIN2 (BioGRID) [PMID 32513696]; AKT1 (BioGRID) [PMID 32513696]; AKT1S1 (BioGRID) [PMID 32513696]; AKT3 (BioGRID) [PMID 32513696]; ALAD (BioGRID) [PMID 32513696]; ALDOA (BioGRID) [PMID 32513696]; AMBRA1 (BioGRID) [PMID 32513696]; AMER2 (BioGRID) [PMID 32513696].
RIGI interacts with AMPD2 (BioGRID) [PMID 32513696]; AMT (BioGRID) [PMID 32513696]; ANAPC13 (BioGRID) [PMID 32513696]; ANKRD12 (BioGRID) [PMID 32513696]; ANKRD13A (BioGRID) [PMID 32513696]; ANKRD17 (BioGRID) [PMID 32513696]; ANKS3 (BioGRID) [PMID 32513696]; ANKS6 (BioGRID) [PMID 32513696]; ANP32B (BioGRID) [PMID 32513696]; ANXA11 (BioGRID) [PMID 32513696]; ANXA2 (BioGRID) [PMID 32513696]; ANXA6 (BioGRID) [PMID 32513696]; AOC2 (BioGRID) [PMID 32513696]; AP1AR (BioGRID) [PMID 32513696]; AP1S1 (BioGRID) [PMID 32513696]; AP2M1 (BioGRID) [PMID 32513696]; AP5Z1 (BioGRID) [PMID 32513696]; APBB1IP (BioGRID) [PMID 32513696]; APC (BioGRID) [PMID 32513696]; APH1A (BioGRID) [PMID 32513696]; APMAP (BioGRID) [PMID 32513696]; APOBR (BioGRID) [PMID 32513696]; APPL2 (BioGRID) [PMID 32513696]; AQP9 (BioGRID) [PMID 32513696]; ARAP1 (BioGRID) [PMID 32513696].
RIGI interacts with ARF3 (BioGRID) [PMID 32513696]; ARFGAP2 (BioGRID) [PMID 32513696]; ARFGEF1 (BioGRID) [PMID 32513696]; ARHGAP12 (BioGRID) [PMID 32513696]; ARHGAP22 (BioGRID) [PMID 32513696]; ARHGAP29 (BioGRID) [PMID 32513696]; ARHGAP30 (BioGRID) [PMID 32513696]; ARHGAP45 (BioGRID) [PMID 32513696]; ARHGAP8 (BioGRID) [PMID 32513696]; ARHGDIA (BioGRID) [PMID 32513696]; ARHGDIB (BioGRID) [PMID 32513696]; ARHGEF2 (BioGRID) [PMID 32513696]; ARHGEF7 (BioGRID) [PMID 32513696]; ARID1B (BioGRID) [PMID 32513696]; ARIH1 (BioGRID) [PMID 32513696]; ARL6IP1 (BioGRID) [PMID 32513696]; ARMC5 (BioGRID) [PMID 32513696]; ARPC2 (BioGRID) [PMID 32513696]; ARPC3 (BioGRID) [PMID 32513696]; ARRB2 (BioGRID) [PMID 32513696]; ASAH2B (BioGRID) [PMID 32513696]; ASB13 (BioGRID) [PMID 32513696]; ASB7 (BioGRID) [PMID 32513696]; ASIC1 (BioGRID) [PMID 32513696]; ASPSCR1 (BioGRID) [PMID 32513696].
RIGI interacts with ATAD1 (BioGRID) [PMID 32513696]; ATF6B (BioGRID) [PMID 32513696]; ATF7IP2 (BioGRID) [PMID 32513696]; ATG12 (IntAct/DIP) [PMID 17709747]; ATG2A (BioGRID) [PMID 32513696]; ATG4B (BioGRID) [PMID 32513696]; ATG4D (BioGRID) [PMID 32513696]; ATG5 (IntAct/DIP) [PMID 17709747]; ATIC (BioGRID) [PMID 32513696]; ATL3 (BioGRID) [PMID 32513696]; ATM (BioGRID) [PMID 32513696]; ATN1 (BioGRID) [PMID 32513696]; ATOSA (BioGRID) [PMID 32513696]; ATP13A1 (BioGRID) [PMID 32513696]; ATP1A1 (BioGRID) [PMID 32513696]; ATP2A1 (BioGRID) [PMID 32513696]; ATP2B1 (BioGRID) [PMID 32513696]; ATP5F1B (BioGRID) [PMID 32513696]; ATP5F1C (BioGRID) [PMID 32513696]; ATP5MC3 (BioGRID) [PMID 32513696]; ATP5MJ (BioGRID) [PMID 32513696]; ATP6V0A1 (BioGRID) [PMID 32513696]; ATP6V0B (BioGRID) [PMID 32513696]; ATP6V0C (BioGRID) [PMID 32513696]; ATP6V1A (BioGRID) [PMID 32513696].
RIGI interacts with ATP6V1G1 (BioGRID) [PMID 32513696]; ATP8B4 (BioGRID) [PMID 32513696]; ATP9B (BioGRID) [PMID 32513696]; ATPAF1 (BioGRID) [PMID 35831314]; ATR (BioGRID) [PMID 32513696]; ATXN1L (BioGRID) [PMID 32513696]; B3GNT5 (BioGRID) [PMID 32513696]; B4GALT1 (BioGRID) [PMID 32513696]; B4GALT4 (BioGRID) [PMID 32513696]; BABAM2-AS1 (BioGRID) [PMID 32513696]; BAG3 (BioGRID) [PMID 32513696]; BAG4 (BioGRID) [PMID 32513696]; BANP (BioGRID) [PMID 32513696]; BATF2 (BioGRID) [PMID 32513696]; BAZ1B (BioGRID) [PMID 32513696]; BAZ2A (BioGRID) [PMID 32513696]; BCAP31 (BioGRID) [PMID 32513696]; BCL7B (BioGRID) [PMID 32513696]; BCR (BioGRID) [PMID 32513696]; BEAN1 (BioGRID) [PMID 32513696]; BHLHE40 (BioGRID) [PMID 32513696]; BICRA (BioGRID) [PMID 32513696]; BID (BioGRID) [PMID 32513696]; BLCAP (BioGRID) [PMID 32513696]; BLOC1S4 (BioGRID) [PMID 32513696].
RIGI interacts with BLOC1S6 (BioGRID) [PMID 32513696]; BLTP2 (BioGRID) [PMID 32513696]; BLVRB (BioGRID) [PMID 32513696]; BMP8B (BioGRID) [PMID 32513696]; BOK (BioGRID) [PMID 32513696]; BORCS8-MEF2B (BioGRID) [PMID 32513696]; BRAT1 (BioGRID) [PMID 32513696]; BRD3 (BioGRID) [PMID 32513696]; BRPF1 (BioGRID) [PMID 32513696]; BRSK2 (BioGRID) [PMID 32513696]; BRWD1 (BioGRID) [PMID 32513696]; BSG (BioGRID) [PMID 32513696]; BTBD2 (BioGRID) [PMID 32513696]; BTF3 (BioGRID) [PMID 32513696]; BTG2 (BioGRID) [PMID 32513696]; BTK (BioGRID) [PMID 32513696]; BTN3A2 (BioGRID) [PMID 32513696]; C12orf76 (BioGRID) [PMID 32513696]; C16orf87 (BioGRID) [PMID 32513696]; C17orf99 (BioGRID) [PMID 32513696]; C1orf21 (BioGRID) [PMID 32513696]; C1orf35 (BioGRID) [PMID 32513696]; C2CD2L (BioGRID) [PMID 32513696]; C2CD4D (BioGRID) [PMID 32513696]; C4orf3 (BioGRID) [PMID 32513696].
RIGI interacts with C6orf120 (BioGRID) [PMID 32513696]; C6orf136 (BioGRID) [PMID 32513696]; C6orf89 (BioGRID) [PMID 32513696]; CA11 (BioGRID) [PMID 32513696]; CABP1 (BioGRID) [PMID 32513696]; CALU (BioGRID) [PMID 32513696]; CAMTA2 (BioGRID) [PMID 32513696]; CAPG (BioGRID) [PMID 32513696]; CAPN10 (BioGRID) [PMID 32513696]; CARD6 (BioGRID) [PMID 32513696]; CARD9 (BioGRID) [PMID 32513696]; CASC18 (BioGRID) [PMID 32513696]; CASC2 (BioGRID) [PMID 32513696]; CASK (BioGRID) [PMID 32513696]; CBFB (BioGRID) [PMID 32513696]; CBL (BioGRID) [PMID 28287082]; CBLL1 (BioGRID) [PMID 32513696]; CBR4 (BioGRID) [PMID 32513696]; CBX6 (BioGRID) [PMID 32513696]; CC2D1A (BioGRID) [PMID 32513696]; CCDC14 (BioGRID) [PMID 32513696]; CCDC174 (BioGRID) [PMID 32513696]; CCDC30 (BioGRID) [PMID 32513696]; CCDC50 (BioGRID) [PMID 32612200]; CCDC85B (BioGRID) [PMID 32513696].
RIGI interacts with CCDC88A (BioGRID) [PMID 32513696]; CCDC88B (BioGRID) [PMID 32513696]; CCDC88C (BioGRID) [PMID 32513696]; CCDC91 (BioGRID) [PMID 32513696]; CCDC93 (BioGRID) [PMID 32513696]; CCDC9B (BioGRID) [PMID 32513696]; CCER1 (BioGRID) [PMID 32513696]; CCL2 (BioGRID) [PMID 32513696]; CCL24 (BioGRID) [PMID 32513696]; CCND3 (BioGRID) [PMID 32513696]; CCNDBP1 (BioGRID) [PMID 32513696]; CCNG1 (BioGRID) [PMID 32513696]; CCNH (BioGRID) [PMID 32513696]; CCNI (BioGRID) [PMID 32513696]; CCNK (BioGRID) [PMID 32513696]; CCNYL1 (BioGRID) [PMID 32513696]; CCPG1 (BioGRID) [PMID 32513696]; CCR10 (BioGRID) [PMID 32513696]; CCT2 (BioGRID) [PMID 32513696]; CCT4 (BioGRID) [PMID 32513696]; CCT5 (BioGRID) [PMID 32513696]; CCT8 (BioGRID) [PMID 32513696]; CD101 (BioGRID) [PMID 32513696]; CD14 (BioGRID) [PMID 32513696]; CD2BP2 (BioGRID) [PMID 32513696].
RIGI interacts with CD320 (BioGRID) [PMID 32513696]; CD37 (BioGRID) [PMID 32513696]; CD40LG (BioGRID) [PMID 32513696]; CD47 (BioGRID) [PMID 32513696]; CD52 (BioGRID) [PMID 32513696]; CD83 (BioGRID) [PMID 32513696]; CD86 (BioGRID) [PMID 32513696]; CD99L2 (BioGRID) [PMID 32513696]; CDC42SE1 (BioGRID) [PMID 32513696]; CDK11A (BioGRID) [PMID 32513696]; CDK12 (BioGRID) [PMID 32513696]; CDK20 (BioGRID) [PMID 32513696]; CDK4 (BioGRID) [PMID 32513696]; CDK5RAP2 (BioGRID) [PMID 32513696]; CDKN2B-AS1 (BioGRID) [PMID 32513696]; CDKN2D (BioGRID) [PMID 32513696]; CEACAM21 (BioGRID) [PMID 32513696]; CEBPB (BioGRID) [PMID 32513696]; CEBPD (BioGRID) [PMID 32513696]; CEBPE (BioGRID) [PMID 32513696]; CELF1 (BioGRID) [PMID 32513696]; CENPB (BioGRID) [PMID 32513696]; CENPBD1P (BioGRID) [PMID 32513696]; CENPT (BioGRID) [PMID 32513696]; CEP57 (BioGRID) [PMID 32513696].
RIGI interacts with CEP63 (BioGRID) [PMID 32513696]; CEP72 (BioGRID) [PMID 32513696]; CFAP100 (BioGRID) [PMID 32513696]; CFAP251 (BioGRID) [PMID 32513696]; CFL1 (BioGRID) [PMID 32513696]; CFP (BioGRID) [PMID 32513696]; CGN (BioGRID) [PMID 32513696]; CHAF1A (BioGRID) [PMID 32513696]; CHD4 (BioGRID) [PMID 32513696]; CHD8 (BioGRID) [PMID 32513696]; CHFR (BioGRID) [PMID 32513696]; CHI3L1 (BioGRID) [PMID 32513696]; CHMP4B (BioGRID) [PMID 32513696]; CHP1 (BioGRID) [PMID 32513696]; CHST7 (BioGRID) [PMID 32513696]; CHTF8 (BioGRID) [PMID 32513696]; CIDEB (BioGRID) [PMID 32513696]; CILP2 (BioGRID) [PMID 32513696]; CIRBP (BioGRID) [PMID 32513696]; CKAP5 (BioGRID) [PMID 32513696]; CLASP1 (BioGRID) [PMID 32513696]; CLCC1 (BioGRID) [PMID 32513696]; CLCN6 (BioGRID) [PMID 32513696]; CLDND1 (BioGRID) [PMID 32513696]; CLEC4A (BioGRID) [PMID 32513696].
RIGI interacts with CLEC4E (BioGRID) [PMID 32513696]; CLIC1 (BioGRID) [PMID 32513696]; CLIP1 (BioGRID) [PMID 32513696]; CLK2 (BioGRID) [PMID 32513696]; CLN6 (BioGRID) [PMID 32513696]; CLNS1A (BioGRID) [PMID 32513696]; CLPTM1 (BioGRID) [PMID 32513696]; CLPX (BioGRID) [PMID 32513696]; CLSTN1 (BioGRID) [PMID 32513696]; CMIP (BioGRID) [PMID 32513696]; CMTM3 (BioGRID) [PMID 32513696]; CNBP (BioGRID) [PMID 32513696]; CNIH1 (BioGRID) [PMID 32513696]; CNN2 (BioGRID) [PMID 32513696]; CNOT1 (BioGRID) [PMID 32513696]; CNOT6 (BioGRID) [PMID 32513696]; CNPY2 (BioGRID) [PMID 32513696]; COASY (BioGRID) [PMID 32513696]; COL11A2 (BioGRID) [PMID 32513696]; COL16A1 (BioGRID) [PMID 32513696]; COL18A1 (BioGRID) [PMID 32513696]; COL1A1 (BioGRID) [PMID 32513696]; COL22A1 (BioGRID) [PMID 32513696]; COL4A2 (BioGRID) [PMID 32513696]; COL5A1 (BioGRID) [PMID 32513696].
RIGI interacts with COL9A3 (BioGRID) [PMID 32513696]; COLEC11 (BioGRID) [PMID 32513696]; COMT (BioGRID) [PMID 32513696]; COPA (BioGRID) [PMID 32513696]; COPE (BioGRID) [PMID 32513696]; COPS6 (BioGRID) [PMID 32513696]; COPS7B (BioGRID) [PMID 32513696]; COPS9 (BioGRID) [PMID 32513696]; COPZ1 (BioGRID) [PMID 32513696]; CORO1A (BioGRID) [PMID 32513696]; CORO7 (BioGRID) [PMID 32513696]; COTL1 (BioGRID) [PMID 32513696]; COX4I1 (BioGRID) [PMID 32513696]; COX6B1 (BioGRID) [PMID 32513696]; COX8A (BioGRID) [PMID 32513696]; CRACD (BioGRID) [PMID 32513696]; CREBZF (BioGRID) [PMID 32513696]; CRIP2 (BioGRID) [PMID 32513696]; CROCC (BioGRID) [PMID 32513696]; CRTC3 (BioGRID) [PMID 32513696]; CRYGN (BioGRID) [PMID 32513696]; CSF2RB (BioGRID) [PMID 32513696]; CSK (BioGRID) [PMID 32513696]; CSMD2 (BioGRID) [PMID 32513696]; CSNK1A1 (BioGRID) [PMID 32513696].
RIGI interacts with CSNK1E (BioGRID) [PMID 32513696]; CSNK1G3 (BioGRID) [PMID 32513696]; CTBS (BioGRID) [PMID 32513696]; CTDNEP1 (BioGRID) [PMID 32513696]; CTDSP2 (BioGRID) [PMID 32513696]; CTNS (BioGRID) [PMID 32513696]; CTR9 (BioGRID) [PMID 32513696]; CTSA (BioGRID) [PMID 32513696]; CTSL (BioGRID) [PMID 32513696]; CUL3 (BioGRID) [PMID 32513696]; CUL4A (BioGRID) [PMID 32513696]; CUL5 (BioGRID) [PMID 32513696]; CUTA (BioGRID) [PMID 32513696]; CWC15 (BioGRID) [PMID 32513696]; CXCR4 (BioGRID) [PMID 32513696]; CYB561A3 (BioGRID) [PMID 32513696]; CYCS (BioGRID) [PMID 32513696]; CYFIP2 (BioGRID) [PMID 32513696]; CYLD (IntAct/BioGRID/HPRD) [PMID 18636086]; CYP1B1 (BioGRID) [PMID 32513696]; CYP26B1 (BioGRID) [PMID 32513696]; CYP4F3 (BioGRID) [PMID 32513696]; CYP4F8 (BioGRID) [PMID 32513696]; CYRIB (BioGRID) [PMID 32513696]; CYTH2 (BioGRID) [PMID 32513696].
RIGI interacts with CYTH4 (BioGRID) [PMID 32513696]; CZIB (BioGRID) [PMID 32513696]; DACT3 (BioGRID) [PMID 32513696]; DALRD3 (BioGRID) [PMID 32513696]; DAP3 (BioGRID) [PMID 32513696]; DAXX (BioGRID) [PMID 32513696]; DBNDD2 (BioGRID) [PMID 32513696]; DBP (BioGRID) [PMID 32513696]; DBT (BioGRID) [PMID 32513696]; DCAF12 (BioGRID) [PMID 32513696]; DCAF7 (BioGRID) [PMID 32513696]; DCBLD2 (BioGRID) [PMID 32513696]; DCP1A (BioGRID) [PMID 32513696]; DCPS (BioGRID) [PMID 32513696]; DCTN1 (BioGRID) [PMID 32513696]; DCTN4 (BioGRID) [PMID 32513696]; DDAH2 (BioGRID) [PMID 32513696]; DDIT3 (BioGRID) [PMID 32513696]; DDIT4 (BioGRID) [PMID 32513696]; DDX18 (BioGRID) [PMID 32513696]; DDX25 (BioGRID) [PMID 32513696]; DDX3X (IntAct) [PMID 20127681]; DDX41 (BioGRID) [PMID 32513696]; DDX5 (BioGRID) [PMID 32513696]; DDX54 (BioGRID) [PMID 32513696].
RIGI interacts with DEAF1 (BioGRID) [PMID 32513696]; DEF8 (BioGRID) [PMID 32513696]; DELE1 (BioGRID) [PMID 32513696]; DENND1C (BioGRID) [PMID 32513696]; DENND4A (BioGRID) [PMID 32513696]; DENND4B (BioGRID) [PMID 32513696]; DENND6B (BioGRID) [PMID 32513696]; DERL1 (BioGRID) [PMID 32513696]; DERPC (BioGRID) [PMID 32513696]; DGCR8 (BioGRID) [PMID 32513696]; DGLUCY (BioGRID) [PMID 32513696]; DHRS2 (BioGRID) [PMID 32513696]; DHX15 (BioGRID) [PMID 32513696]; DHX16 (BioGRID) [PMID 35263596]; DHX36 (BioGRID) [PMID 24651521]; DHX37 (BioGRID) [PMID 32513696]; DHX38 (BioGRID) [PMID 32513696]; DHX58 (IntAct/DIP/BioGRID) [PMID 17190814, 31237466]; DIAPH1 (BioGRID) [PMID 32513696]; DICER1 (BioGRID) [PMID 32513696]; DIS3 (BioGRID) [PMID 32513696]; DNAJA3 (BioGRID) [PMID 32513696]; DNAJB12 (BioGRID) [PMID 32513696]; DNAJB14 (BioGRID) [PMID 32513696]; DNAJB6 (BioGRID) [PMID 32513696].
RIGI interacts with DNAJC13 (BioGRID) [PMID 32513696]; DNASE1L1 (BioGRID) [PMID 32513696]; DNMT3B (BioGRID) [PMID 32513696]; DOCK5 (BioGRID) [PMID 32513696]; DPH2 (BioGRID) [PMID 35831314]; DPY19L4 (BioGRID) [PMID 32513696]; DPYD (BioGRID) [PMID 32513696]; DR1 (BioGRID) [PMID 32513696]; DRAM1 (BioGRID) [PMID 32513696]; DRD5P2 (BioGRID) [PMID 32513696]; DROSHA (BioGRID) [PMID 32513696]; DTX1 (BioGRID) [PMID 32513696]; DTX2 (BioGRID) [PMID 32513696]; DUOX1 (BioGRID) [PMID 32513696]; DUS4L (BioGRID) [PMID 32513696]; DUSP2 (BioGRID) [PMID 32513696]; DUSP6 (BioGRID) [PMID 32513696]; DUT (BioGRID) [PMID 33582548]; E2F4 (BioGRID) [PMID 32513696]; EBF4 (BioGRID) [PMID 32513696]; ECD (BioGRID) [PMID 32513696]; ECHS1 (BioGRID) [PMID 32513696]; ECM2 (BioGRID) [PMID 32513696]; ECRG4 (BioGRID) [PMID 32513696]; EDEM2 (BioGRID) [PMID 32513696].
RIGI interacts with EDRF1 (BioGRID) [PMID 32513696]; EEF2 (BioGRID) [PMID 32513696]; EFHD2 (BioGRID) [PMID 32513696]; EGLN2 (BioGRID) [PMID 32513696]; EHD1 (BioGRID) [PMID 32513696]; EIF1 (BioGRID) [PMID 32513696]; EIF2AK2 (BioGRID) [PMID 24651521]; EIF3B (BioGRID) [PMID 32513696]; EIF3G (BioGRID) [PMID 32513696]; EIF3H (BioGRID) [PMID 32513696]; EIF4G1 (BioGRID) [PMID 32513696]; EIF5 (BioGRID) [PMID 32513696]; ELAPOR1 (BioGRID) [PMID 32513696]; ELK3 (BioGRID) [PMID 32513696]; ELL2 (BioGRID) [PMID 32513696]; ELMOD2 (BioGRID) [PMID 32513696]; ELMOD3 (BioGRID) [PMID 32513696]; ELOB (BioGRID) [PMID 32513696]; ELOVL1 (BioGRID) [PMID 32513696]; ELP2 (BioGRID) [PMID 32513696]; ELP3 (BioGRID) [PMID 32513696]; EMG1 (BioGRID) [PMID 32513696]; ENGASE (BioGRID) [PMID 32513696]; ENO2 (BioGRID) [PMID 32513696]; ENOPH1 (BioGRID) [PMID 32513696].
RIGI interacts with EPG5 (BioGRID) [PMID 32513696]; EPPK1 (BioGRID) [PMID 32513696]; EPS15 (BioGRID) [PMID 32513696]; EPS8 (BioGRID) [PMID 32513696]; ERAP2 (BioGRID) [PMID 32513696]; ERGIC3 (BioGRID) [PMID 32513696]; ERLEC1 (BioGRID) [PMID 32513696]; ERO1A (BioGRID) [PMID 32513696]; ERP29 (BioGRID) [PMID 32513696]; ERVK3-1 (BioGRID) [PMID 32513696]; ESD (BioGRID) [PMID 32513696]; ESPN (BioGRID) [PMID 32513696]; ESYT2 (BioGRID) [PMID 32513696]; EWSR1 (BioGRID) [PMID 32513696]; EXD2 (BioGRID) [PMID 32513696]; EXOC7 (BioGRID) [PMID 32513696]; EZH1 (BioGRID) [PMID 32513696]; FAAP100 (BioGRID) [PMID 32513696]; FAF2 (BioGRID) [PMID 32513696]; FAHD2A (BioGRID) [PMID 32513696]; FAIM (BioGRID) [PMID 35831314]; FAM107B (BioGRID) [PMID 32513696]; FAM133B (BioGRID) [PMID 32513696]; FAM13B (BioGRID) [PMID 32513696]; FAM168B (BioGRID) [PMID 32513696].
RIGI interacts with FAM171A2 (BioGRID) [PMID 32513696]; FAM177B (BioGRID) [PMID 32513696]; FAM193A (BioGRID) [PMID 32513696]; FAM20C (BioGRID) [PMID 32513696]; FAM222B (BioGRID) [PMID 32513696]; FAM43A (BioGRID) [PMID 32513696]; FAM50A (BioGRID) [PMID 32513696]; FAR1 (BioGRID) [PMID 32513696]; FBLN5 (BioGRID) [PMID 32513696]; FBN1 (BioGRID) [PMID 32513696]; FBXL12 (BioGRID) [PMID 32513696]; FBXL19 (BioGRID) [PMID 32513696]; FBXO11 (BioGRID) [PMID 32513696]; FBXO17 (BioGRID) [PMID 32513696]; FBXW11 (BioGRID) [PMID 32513696]; FBXW2 (BioGRID) [PMID 32513696]; FBXW4 (BioGRID) [PMID 32513696]; FBXW7 (BioGRID) [PMID 28287082]; FCER1G (BioGRID) [PMID 32513696]; FCHO2 (BioGRID) [PMID 32513696]; FCHSD2 (BioGRID) [PMID 32513696]; FERMT3 (BioGRID) [PMID 32513696]; FERRY3 (BioGRID) [PMID 32513696]; FGD1 (BioGRID) [PMID 32513696]; FGF17 (BioGRID) [PMID 32513696].
RIGI interacts with FGFR1 (BioGRID) [PMID 32513696]; FGFRL1 (BioGRID) [PMID 32513696]; FGR (BioGRID) [PMID 32513696]; FHIP1B (BioGRID) [PMID 32513696]; FHL3 (BioGRID) [PMID 32513696]; FKBP8 (BioGRID) [PMID 30267576]; FLI1 (BioGRID) [PMID 32513696]; FLNA (BioGRID) [PMID 32513696]; FLOT1 (BioGRID) [PMID 32513696]; FMNL2 (BioGRID) [PMID 32513696]; FNBP1 (BioGRID) [PMID 32513696]; FNDC3B (BioGRID) [PMID 32513696]; FOS (BioGRID) [PMID 32513696]; FOSB (BioGRID) [PMID 32513696]; FOSL2 (BioGRID) [PMID 32513696]; FOXJ3 (BioGRID) [PMID 32513696]; FOXK1 (BioGRID) [PMID 32513696]; FRMD8 (BioGRID) [PMID 32513696]; FTL (BioGRID) [PMID 32513696]; FTO (BioGRID) [PMID 32513696]; FUCA2 (BioGRID) [PMID 32513696]; FXR2 (BioGRID) [PMID 32513696]; G3BP1 (BioGRID) [PMID 31827077, 32513696]; GABARAP (BioGRID) [PMID 32513696]; GABARAPL1 (BioGRID) [PMID 32513696].
RIGI interacts with GABPB1 (BioGRID) [PMID 32513696]; GABRB3 (BioGRID) [PMID 32513696]; GABRP (BioGRID) [PMID 32513696]; GAK (BioGRID) [PMID 32513696]; GALC (BioGRID) [PMID 32513696]; GALK2 (BioGRID) [PMID 32513696]; GALM (BioGRID) [PMID 32513696]; GALNT14 (BioGRID) [PMID 32513696]; GALNT15 (BioGRID) [PMID 32513696]; GALNT3 (BioGRID) [PMID 32513696]; GAS2L1 (BioGRID) [PMID 32513696]; GAS5 (BioGRID) [PMID 32513696]; GAS7 (BioGRID) [PMID 32513696]; GATAD2A (BioGRID) [PMID 32513696]; GCA (BioGRID) [PMID 32513696]; GCHFR (BioGRID) [PMID 32513696]; GCN1 (BioGRID) [PMID 32513696]; GCNT1 (BioGRID) [PMID 32513696]; GDAP1L1 (BioGRID) [PMID 32513696]; GDI1 (BioGRID) [PMID 32513696]; GDNF (BioGRID) [PMID 32513696]; GFAP (BioGRID) [PMID 32513696]; GFM1 (BioGRID) [PMID 32513696]; GGA3 (BioGRID) [PMID 32513696]; GID8 (BioGRID) [PMID 32513696].
RIGI interacts with GIGYF1 (BioGRID) [PMID 32513696]; GIGYF2 (BioGRID) [PMID 32513696]; GIPC1 (BioGRID) [PMID 32513696]; GIT2 (BioGRID) [PMID 32513696]; GLB1 (BioGRID) [PMID 32513696]; GLCCI1 (BioGRID) [PMID 32513696]; GLG1 (BioGRID) [PMID 32513696]; GLI3 (BioGRID) [PMID 32513696]; GLIS3 (BioGRID) [PMID 32513696]; GLRX (BioGRID) [PMID 32513696]; GMIP (BioGRID) [PMID 32513696]; GMPS (BioGRID) [PMID 32513696]; GNAI2 (BioGRID) [PMID 32513696]; GNAS (BioGRID) [PMID 32513696]; GNB2 (BioGRID) [PMID 32513696]; GNS (BioGRID) [PMID 32513696]; GOLGA1 (BioGRID) [PMID 32513696]; GOLGA6L7 (BioGRID) [PMID 32513696]; GOT1 (BioGRID) [PMID 32513696]; GP9 (BioGRID) [PMID 32513696]; GPAA1 (BioGRID) [PMID 32513696]; GPR35 (BioGRID) [PMID 32513696]; GPSM3 (BioGRID) [PMID 32513696]; GPX4 (BioGRID) [PMID 32513696]; GRAMD1A (BioGRID) [PMID 32513696].
RIGI interacts with GRB10 (BioGRID) [PMID 32513696]; GRIPAP1 (BioGRID) [PMID 32513696]; GRK2 (BioGRID) [PMID 32513696]; GSE1 (BioGRID) [PMID 32513696]; GSN (BioGRID) [PMID 32513696]; GSTM2 (BioGRID) [PMID 32513696]; GSTP1 (BioGRID) [PMID 32513696]; GTF2I (BioGRID) [PMID 32513696]; GTF2IRD1P1 (BioGRID) [PMID 32513696]; GTPBP1 (BioGRID) [PMID 32513696]; GTPBP2 (BioGRID) [PMID 32513696]; GTPBP6 (BioGRID) [PMID 32513696]; GTPBP8 (BioGRID) [PMID 32513696]; GYS1 (BioGRID) [PMID 32513696]; H1-10 (BioGRID) [PMID 32513696]; H1-3 (BioGRID) [PMID 32513696]; H1-4 (BioGRID) [PMID 32513696]; H2AC11 (BioGRID) [PMID 32513696]; H2AC13 (BioGRID) [PMID 32513696]; H2AC15 (BioGRID) [PMID 32513696]; H2AC16 (BioGRID) [PMID 32513696]; H2AC17 (BioGRID) [PMID 32513696]; H2AC6 (BioGRID) [PMID 32513696]; H2AZ1 (BioGRID) [PMID 32513696]; H3-3A (BioGRID) [PMID 32513696].
RIGI interacts with H3-3B (BioGRID) [PMID 32513696]; H4C5 (BioGRID) [PMID 32513696]; HADHA (BioGRID) [PMID 32513696]; HASPIN (BioGRID) [PMID 32513696]; HAVCR2 (BioGRID) [PMID 32513696]; HAX1 (BioGRID) [PMID 32513696]; HBB (BioGRID) [PMID 32513696]; HCLS1 (BioGRID) [PMID 32513696]; HCST (BioGRID) [PMID 32513696]; HDAC6 (BioGRID) [PMID 26746851]; HDGF (BioGRID) [PMID 32513696]; HDHD5-AS1 (BioGRID) [PMID 32513696]; HDLBP (BioGRID) [PMID 32513696]; HEATR1 (BioGRID) [PMID 32513696]; HELLS (BioGRID) [PMID 32513696]; HELZ2 (BioGRID) [PMID 32513696]; HES7 (BioGRID) [PMID 32513696]; HFM1 (BioGRID) [PMID 32513696]; HGSNAT (BioGRID) [PMID 32513696]; HIF1AN (BioGRID) [PMID 32513696]; HIVEP1 (BioGRID) [PMID 32513696]; HK3 (BioGRID) [PMID 32513696]; HLA-B (BioGRID) [PMID 32513696]; HLA-C (BioGRID) [PMID 32513696]; HLA-E (BioGRID) [PMID 32513696].
RIGI interacts with HLX (BioGRID) [PMID 32513696]; HMCN2 (BioGRID) [PMID 32513696]; HNF4A (BIND) [PMID 14988562]; HNRNPAB (BioGRID) [PMID 32513696]; HNRNPC (BioGRID) [PMID 32513696]; HNRNPH3 (BioGRID) [PMID 32513696]; HNRNPK (BioGRID) [PMID 32513696]; HNRNPUL1 (BioGRID) [PMID 32513696]; HOTAIRM1 (BioGRID) [PMID 32513696]; HOXA-AS3 (BioGRID) [PMID 32513696]; HOXA3 (BioGRID) [PMID 32513696]; HRH3 (BioGRID) [PMID 32513696]; HSD11B1L (BioGRID) [PMID 32513696]; HSD17B10 (BioGRID) [PMID 32513696]; HSP90B1 (BioGRID) [PMID 32513696]; HSPA4 (BioGRID) [PMID 32513696]; HULC (BioGRID) [PMID 32572027]; HUS1 (BioGRID) [PMID 32513696]; IARS1 (BioGRID) [PMID 32513696]; ICAM3 (BioGRID) [PMID 32513696]; IDH1 (BioGRID) [PMID 32513696]; IDH3A (BioGRID) [PMID 32513696]; IDH3B (BioGRID) [PMID 32513696]; IDUA (BioGRID) [PMID 32513696]; IER5 (BioGRID) [PMID 32513696].
RIGI interacts with IFIT2 (BioGRID) [PMID 32513696]; IFIT3 (BioGRID) [PMID 21813773]; IFITM2 (BioGRID) [PMID 32513696]; IFRD1 (BioGRID) [PMID 32513696]; IFRD2 (BioGRID) [PMID 32513696]; IGBP1 (BioGRID) [PMID 32513696]; IGF2-AS (BioGRID) [PMID 32513696]; IGF2R (BioGRID) [PMID 32513696]; IKBKE (BioGRID) [PMID 23950712]; IKBKG (BioGRID) [PMID 23950712, 32513696]; IKZF1 (BioGRID) [PMID 32513696]; IL10RB (BioGRID) [PMID 32513696]; IL17RD (BioGRID) [PMID 32513696]; IL21R-AS1 (BioGRID) [PMID 32513696]; IL31 (BioGRID) [PMID 32513696]; IL4I1 (BioGRID) [PMID 32513696]; IL6ST (BioGRID) [PMID 32513696]; ILVBL (BioGRID) [PMID 32513696]; IMP3 (BioGRID) [PMID 32513696]; INE1 (BioGRID) [PMID 32513696]; INPP1 (BioGRID) [PMID 32513696]; INPPL1 (BioGRID) [PMID 32513696]; INTS11 (BioGRID) [PMID 32513696]; INTS6 (BioGRID) [PMID 32513696]; IP6K2 (BioGRID) [PMID 32513696].
RIGI interacts with IPO13 (BioGRID) [PMID 32513696]; IPO9 (BioGRID) [PMID 32513696]; IQCE (BioGRID) [PMID 32513696]; IQCJ-SCHIP1 (BioGRID) [PMID 32513696]; IRF3 (BioGRID) [PMID 16153868, 18636086]; IRF7 (BioGRID) [PMID 32513696]; IRF9 (BioGRID) [PMID 32513696]; IRGM (BioGRID) [PMID 25891078]; IRX5 (BioGRID) [PMID 32513696]; ISG15 (BioGRID) [PMID 16009940, 29288164]; ISG20 (BioGRID) [PMID 32513696]; IST1 (BioGRID) [PMID 32513696]; ISX (BioGRID) [PMID 32513696]; ISY1 (BioGRID) [PMID 32513696]; ITCH (BioGRID) [PMID 32513696]; ITGA3 (BioGRID) [PMID 32513696]; ITGA6 (BioGRID) [PMID 32513696]; ITGAM (BioGRID) [PMID 32513696]; ITGB2 (BioGRID) [PMID 32513696]; ITGB3 (BioGRID) [PMID 32513696]; ITGB8 (BioGRID) [PMID 32513696]; ITPR2 (BioGRID) [PMID 32513696]; IVD (BioGRID) [PMID 32513696]; JUN (BioGRID) [PMID 32513696]; KANSL1 (BioGRID) [PMID 32513696].
RIGI interacts with KATNAL1 (BioGRID) [PMID 32513696]; KATNB1 (BioGRID) [PMID 32513696]; KAZALD1 (BioGRID) [PMID 32513696]; KCNAB2 (BioGRID) [PMID 32513696]; KCNE3 (BioGRID) [PMID 32513696]; KCNH2 (BioGRID) [PMID 32513696]; KCNH4 (BioGRID) [PMID 32513696]; KCNMB1 (BioGRID) [PMID 32513696]; KCTD20 (BioGRID) [PMID 32513696]; KCTD5 (BioGRID) [PMID 32513696]; KDM1A (BioGRID) [PMID 34529741]; KDM2B (BioGRID) [PMID 32513696]; KDM3A (BioGRID) [PMID 32513696]; KDM5B (BioGRID) [PMID 32513696]; KEAP1 (BioGRID) [PMID 32513696]; KHDC4 (BioGRID) [PMID 32513696]; KIF13B (BioGRID) [PMID 32513696]; KIF18B (BioGRID) [PMID 32513696]; KIF1B (BioGRID) [PMID 32513696]; KIF1C (BioGRID) [PMID 32513696]; KIFC3 (BioGRID) [PMID 32513696]; KLC1 (BioGRID) [PMID 32513696]; KLHDC10 (BioGRID) [PMID 32513696]; KLHL42 (BioGRID) [PMID 32513696]; KLHL8 (BioGRID) [PMID 32513696].
RIGI interacts with KMT2B (BioGRID) [PMID 32513696]; KMT2D (BioGRID) [PMID 32513696]; KMT2E (BioGRID) [PMID 29593341]; KMT5B (BioGRID) [PMID 32513696]; KNSTRN (BioGRID) [PMID 32513696]; KPNB1 (BioGRID) [PMID 32513696]; KTN1 (BioGRID) [PMID 32513696]; L3MBTL1 (BioGRID) [PMID 32513696]; LACC1 (BioGRID) [PMID 32513696]; LAGE3 (BioGRID) [PMID 32513696]; LAMA5 (BioGRID) [PMID 32513696]; LAMB2 (BioGRID) [PMID 32513696]; LAMB3 (BioGRID) [PMID 32513696]; LAT2 (BioGRID) [PMID 32513696]; LATS2 (BioGRID) [PMID 32513696]; LBX1-AS1 (BioGRID) [PMID 32513696]; LDHA (BioGRID) [PMID 32513696]; LENG8 (BioGRID) [PMID 32513696]; LEP (BioGRID) [PMID 32513696]; LGALS3BP (BioGRID) [PMID 32513696]; LHX9 (BioGRID) [PMID 32513696]; LILRA5 (BioGRID) [PMID 32513696]; LIMK1 (BioGRID) [PMID 32513696]; LINC00092 (BioGRID) [PMID 32513696]; LINC00273 (BioGRID) [PMID 32513696].
RIGI interacts with LINC00910 (BioGRID) [PMID 32513696]; LINC00964 (BioGRID) [PMID 32513696]; LINC02693 (BioGRID) [PMID 32513696]; LMBR1L (BioGRID) [PMID 32513696]; LMO3 (BioGRID) [PMID 32513696]; LOXL4 (BioGRID) [PMID 32513696]; LPCAT1 (BioGRID) [PMID 32513696]; LPCAT2 (BioGRID) [PMID 32513696]; LRBA (BioGRID) [PMID 32513696]; LRFN4 (BioGRID) [PMID 32513696]; LRG1 (BioGRID) [PMID 32513696]; LRP10 (BioGRID) [PMID 32513696]; LRP4 (BioGRID) [PMID 32513696]; LRPAP1 (BioGRID) [PMID 32513696]; LRPPRC (BioGRID) [PMID 32513696]; LRRC25 (BioGRID) [PMID 29288164, 31068071]; LRRC27 (BioGRID) [PMID 32513696]; LRRC59 (BioGRID) [PMID 31068071]; LSM1 (BioGRID) [PMID 32513696]; LSM14A (BioGRID) [PMID 32513696]; LSM4 (BioGRID) [PMID 32513696]; LSM5 (BioGRID) [PMID 32513696]; LSM6 (BioGRID) [PMID 32513696]; LST1 (BioGRID) [PMID 32513696]; LTA4H (BioGRID) [PMID 32513696].
RIGI interacts with LTBP1 (BioGRID) [PMID 32513696]; LUC7L3 (BioGRID) [PMID 32513696]; LY6E (BioGRID) [PMID 32513696]; LYL1 (BioGRID) [PMID 32513696]; LYPD3 (BioGRID) [PMID 32513696]; LZTFL1 (BioGRID) [PMID 32513696]; LZTS2 (BioGRID) [PMID 32513696]; M6PR (BioGRID) [PMID 32513696]; MACF1 (BioGRID) [PMID 32513696]; MACROD1 (BioGRID) [PMID 32513696]; MAD1L1 (BioGRID) [PMID 32513696]; MAD2L2 (BioGRID) [PMID 32513696]; MADD (BioGRID) [PMID 32513696]; MAEA (BioGRID) [PMID 32513696]; MAFB (BioGRID) [PMID 32513696]; MAFG (BioGRID) [PMID 32513696]; MAGED2 (BioGRID) [PMID 32513696]; MAGI2 (BioGRID) [PMID 32513696]; MAK16 (BioGRID) [PMID 32513696]; MAN1B1 (BioGRID) [PMID 32513696]; MAN2B1 (BioGRID) [PMID 32513696]; MAN2C1 (BioGRID) [PMID 32513696]; MAP1LC3B (BioGRID) [PMID 32612200]; MAP2K2 (BioGRID) [PMID 32513696]; MAP3K10 (BioGRID) [PMID 32513696].
RIGI interacts with MAP3K11 (BioGRID) [PMID 32513696]; MAP4K1 (BioGRID) [PMID 34908452]; MAP6D1 (BioGRID) [PMID 32513696]; MAPK15 (BioGRID) [PMID 32513696]; MARCHF5 (BioGRID) [PMID 31881323]; MARS1 (BioGRID) [PMID 32513696]; MAST1 (BioGRID) [PMID 32513696]; MATR3 (BioGRID) [PMID 32513696]; MAU2 (BioGRID) [PMID 32513696]; MAVS (BIND/IntAct/DIP/BioGRID/HPRD) [PMID 16127453, 16153868, 16177806, 16585524, 17190814, 17709747 and 35 more]; MAX (BIND) [PMID 12808131]; MBD1 (BioGRID) [PMID 32513696]; MBNL2 (BioGRID) [PMID 32513696]; MBP (BioGRID) [PMID 23264040]; MCEMP1 (BioGRID) [PMID 32513696]; MCFD2 (BioGRID) [PMID 32513696]; MCL1 (BioGRID) [PMID 32513696]; MCM3 (BioGRID) [PMID 32513696]; MCM3AP (BioGRID) [PMID 32513696]; MCM4 (BioGRID) [PMID 32513696]; MCU (BioGRID) [PMID 32513696]; MDC1 (BioGRID) [PMID 32513696]; MDK (BioGRID) [PMID 32513696]; MDM1 (BioGRID) [PMID 32513696]; MDM2 (BioGRID) [PMID 32513696].
RIGI interacts with ME2 (BioGRID) [PMID 32513696]; MED12 (BioGRID) [PMID 32513696]; MED16 (BioGRID) [PMID 32513696]; MED17 (BioGRID) [PMID 32513696]; MEF2B (BioGRID) [PMID 32513696]; MEF2C (BioGRID) [PMID 32513696]; MEG3 (BioGRID) [PMID 32513696]; MEI1 (BioGRID) [PMID 32513696]; MEIS2 (BioGRID) [PMID 32513696]; MEPCE (BioGRID) [PMID 32513696]; MERTK (BioGRID) [PMID 32513696]; MESD (BioGRID) [PMID 32513696]; METAP1D (BioGRID) [PMID 32513696]; METRN (BioGRID) [PMID 32513696]; METRNL (BioGRID) [PMID 32513696]; METTL13 (BioGRID) [PMID 32513696]; METTL14 (BioGRID) [PMID 32513696]; METTL24 (BioGRID) [PMID 32513696]; METTL9 (BioGRID) [PMID 32513696]; MEX3A (BioGRID) [PMID 32019099]; MEX3C (BioGRID) [PMID 24706898]; MFSD10 (BioGRID) [PMID 32513696]; MFSD12 (BioGRID) [PMID 32513696]; MGA (BioGRID) [PMID 32513696]; MGAT1 (BioGRID) [PMID 32513696].
RIGI interacts with MGAT4B (BioGRID) [PMID 32513696]; MICU2 (BioGRID) [PMID 32513696]; MIDEAS (BioGRID) [PMID 32513696]; MIDN (BioGRID) [PMID 32513696]; MIGA2 (BioGRID) [PMID 32513696]; MINDY1 (BioGRID) [PMID 32513696]; MIR100HG (BioGRID) [PMID 32513696]; MIR10B (BioGRID) [PMID 32513696]; MIR1275 (BioGRID) [PMID 32513696]; MIR1292 (BioGRID) [PMID 32513696]; MIR1301 (BioGRID) [PMID 32513696]; MIR132 (BioGRID) [PMID 32513696]; MIR152 (BioGRID) [PMID 32513696]; MIR16-1 (BioGRID) [PMID 32513696]; MIR183 (BioGRID) [PMID 32513696]; MIR190B (BioGRID) [PMID 32513696]; MIR203A (BioGRID) [PMID 32513696]; MIR24-1 (BioGRID) [PMID 32513696]; MIR26B (BioGRID) [PMID 32513696]; MIR30A (BioGRID) [PMID 32513696]; MIR30B (BioGRID) [PMID 32513696]; MIR3187 (BioGRID) [PMID 32513696]; MIR323A (BioGRID) [PMID 32513696]; MIR326 (BioGRID) [PMID 32513696]; MIR331 (BioGRID) [PMID 32513696].
RIGI interacts with MIR3652 (BioGRID) [PMID 32513696]; MIR3677 (BioGRID) [PMID 32513696]; MIR375 (BioGRID) [PMID 32513696]; MIR454 (BioGRID) [PMID 32513696]; MIR4634 (BioGRID) [PMID 32513696]; MIR484 (BioGRID) [PMID 32513696]; MIR5010 (BioGRID) [PMID 32513696]; MIR877 (BioGRID) [PMID 32513696]; MIR92A1 (BioGRID) [PMID 32513696]; MIRLET7B (BioGRID) [PMID 32513696]; MIRLET7F2 (BioGRID) [PMID 32513696]; MKNK2 (BioGRID) [PMID 32513696]; MKS1 (BioGRID) [PMID 32513696]; MLLT6 (BioGRID) [PMID 32513696]; MMUT (BioGRID) [PMID 32513696]; MOB2 (BioGRID) [PMID 32513696]; MOGS (BioGRID) [PMID 32513696]; MON1B (BioGRID) [PMID 32513696]; MON2 (BioGRID) [PMID 32513696]; MORC2 (BioGRID) [PMID 32513696]; MPHOSPH10 (BioGRID) [PMID 32513696]; MPZL2 (BioGRID) [PMID 32513696]; MPZL3 (BioGRID) [PMID 32513696]; MR1 (BioGRID) [PMID 32513696]; MRFAP1 (BioGRID) [PMID 32513696].